phosphoacetylglucosamine mutase activity
Arabidopsis thaliana, Gene Ontology annotations

Catalysis of the reaction: N-acetyl-alpha-D-glucosamine 1-phosphate = N-acetyl-D-glucosamine 6-phosphate.

Identifier: GO:0004610
Parent terms: is a intramolecular phosphotransferase activity
Aspect: molecular function
Evidence codes: IBA biological aspect of ancestor; IDA direct assay; IEA electronic annotation

Genes annotated directly (1):
- DRT101 (phosphoglucosamine mutase-like protein): enables, IDA PMID:36799458; IEA; IBA
